Set: H3K79me2_T-cell acute lymphoblastic leukemia_hg19_1
Species: Homo sapiens
Database: Harmonizome dataset ENCODE Histone Modification Site Profiles
Set type: histone modification site profile
Association: gene-histone modification site profile associations by modification of histone near gene in cell line
Measurement: histone DNA-binding by ChIP-seq

Genes (2164):
AAAS, AACS, AAMP, AARS2, AARSD1, ABAT, ABCA17P, ABCA3, ABCA7, ABCC10, ABCC5, ABCC8, ABCF2, ABCF3, ABHD11, ABHD14A, ABHD14A-ACY1, ABHD14B, ABHD15, ABHD18, ABI3, ABITRAM, ABL2, ABRAXAS1, ABT1,
ABTB1, ACAA1, ACACA, ACAD10, ACAD11, ACADS, ACADVL, ACAP1, ACBD4, ACBD7, ACER2, ACO1, ACOT8, ACOX1, ACOX3, ACP2, ACP6, ACSF2, ACTA2, ACTB, ACTG1, ACTN3, ACTR10, ACTR1B, ACTR3B,
ACTR8, ACY1, ACY3, ACYP2, ADAM19, ADAM22, ADAMTS13, ADAT2, ADCK1, ADCK2, ADCY3, ADGRB2, ADGRL1, ADHFE1, ADI1, ADISSP, ADM, ADPRM, AFG1L, AFMID, AGAP3, AGBL2, AGBL5, AGER, AGGF1,
AGK, AGL, AGPAT4, AHCYL2, AHI1, AHI1-DT, AHSA1, AIG1, AJUBA, AK8, AK9, AKAP7, AKR1A1, AKR7A2, AKT1S1, AKTIP, ALAD, ALAS1, ALCAM, ALDH16A1, ALDH4A1, ALDH5A1, ALDOA, ALG1, ALG10,
ALG10B, ALG12, ALG14, ALG2, ALG3, ALG5, ALG6, ALG9, ALKBH2, ALKBH3, ALKBH4, ALKBH6, ALKBH7, ALPK1, ALS2, ALYREF, AMACR, AMDHD1, AMDHD2, AMZ2, AMZ2P1, ANAPC1, ANAPC2, ANAPC4, ANGEL1,
ANGPTL7, ANKDD1A, ANKRA2, ANKRD13A, ANKRD13B, ANKRD20A11P, ANKRD20A5P, ANKRD24, ANKRD30BL, ANKRD34A, ANKRD36, ANKRD36B, ANKRD36BP1, ANKRD37, ANKRD42, ANKS6, ANKZF1, ANO8, ANXA4, AOPEP, AP1G2, AP1S1, AP1S2, AP3M2, AP4E1,
AP5S1, APBA3, APBB3, APEH, APEX2, APH1A, APH1B, APLN, APOBEC3C, APOBEC3D, APOBEC3F, APOF, APOL1, APOL6, ARAF, ARF5, ARFIP2, ARGFXP2, ARHGAP1, ARHGAP11A, ARHGAP11B, ARHGAP18, ARHGAP33, ARHGAP42, ARHGAP45,
ARID3A, ARID3B, ARL2, ARL2-SNX15, ARL2BP, ARL6, ARL6IP4, ARMC10, ARMC2, ARMC5, ARMC7, ARMCX3, ARMCX6, ARPC3, ARRB2, ARRDC2, ARSA, ARV1, ASAP1-IT1, ASB16-AS1, ASB6, ASB8, ASB9P1, ASMT, ASPHD2,
ASPSCR1, ATAD3A, ATF6B, ATF7IP2, ATG16L2, ATG2A, ATG2B, ATG4D, ATG9A, ATN1, ATP11C, ATP13A2, ATP1A1-AS1, ATP1A3, ATP2A1, ATP5F1C, ATP5F1D, ATP5F1E, ATP5IF1, ATP5MC1, ATP5ME, ATP5PB, ATP5PD, ATP5PF, ATP6AP1,
ATP6AP2, ATP6V0A2, ATP6V0B, ATP6V0E2, ATP6V1F, ATP8B2, ATP8B3, ATPAF1, ATPAF2, ATRAID, ATRIP, ATRN, ATXN7L1, ATXN7L2, ATXN7L3, AUP1, AURKAIP1, AVEN, B3GALNT2, B3GAT3, B3GNT1, B4GALT3, B4GALT4, B4GALT7, B9D1,
B9D2, BABAM1, BAD, BAG1, BAK1, BANF1, BAP1, BAX, BBLN, BBOF1, BBS1, BBS10, BBS2, BBS4, BBS7, BBS9, BCAP29, BCAT2, BCDIN3D, BCHE, BCKDHA, BCKDHB, BCKDK, BCL2L12, BCL2L13,
BCL2L2, BCL2L2-PABPN1, BCL7C, BCORL1, BCS1L, BDH2, BECN1, BET1L, BEX3, BEX4, BIN2, BIRC2, BIRC3, BIRC5, BIVM-ERCC5, BLMH, BLOC1S1, BLOC1S1-RDH5, BLOC1S3, BLOC1S4, BLTP1, BLTP2, BMI1, BMP1, BMS1,
BMS1P4, BNIP1, BOLA1, BOLA3, BOLA3-DT, BORA, BORCS6, BORCS7, BORCS7-ASMT, BORCS8, BORCS8-MEF2B, BPHL, BPNT1, BRAP, BRAT1, BRCA1, BRCC3, BRD3OS, BRIX1, BRME1, BRMS1, BRMS1L, BSN, BSN-DT, BST1,
BST2, BTBD8, BTBD9, BTD, BTF3L4, BTG2, BTN2A2, BTN2A3P, BTN3A1, BTN3A2, BTN3A3, C10orf95, C11orf24, C11ORF48, C11orf65, C11orf68, C12orf43, C12orf57, C16orf46, C16orf54, C18ORF21, C18orf32, C18orf54, C19orf25, C19orf44,
C19orf53, C19orf73, C1orf122, C1orf50, C1orf53, C1orf74, C1RL, C1RL-AS1, C20orf144, C20orf96, C21orf91, C2CD3, C2CD4B, C2orf42, C2orf76, C4orf46, C6orf120, C6orf89, C7orf25, C8orf33, C8orf58, C9orf40, C9orf43, C9orf72, CACNA1F,
CACNB1, CACTIN, CALCOCO1, CALHM2, CALHM6, CALR3, CAMK2D, CAMKK2, CAMKMT, CAMSAP2, CAMTA2, CAND2, CAPN1, CAPNS1, CAPRIN2, CARD16, CARF, CARMIL3, CARNS1, CASKIN2, CASP10, CASP8AP2, CASTOR2, CATSPERG, CBLN3,
CBX3, CBX7, CBX8, CBY1, CC2D1A, CC2D1B, CCDC120, CCDC121, CCDC124, CCDC127, CCDC136, CCDC142, CCDC15, CCDC159, CCDC163, CCDC171, CCDC180, CCDC22, CCDC28A, CCDC28B, CCDC32, CCDC38, CCDC43, CCDC51, CCDC57,
CCDC59, CCDC61, CCDC66, CCDC7, CCDC71, CCDC82, CCDC97, CCL1, CCNDBP1, CCNG2, CCNL2, CCNQ, CCNYL1, CCP110, CCR10, CCR7, CCT6A2P, CCT6B, CCZ1, CCZ1B, CD109, CD1A, CD1B, CD1C, CD1D,
CD2, CD2BP2, CD300A, CD320, CD48, CD63, CD7, CD70, CD72, CD79A, CD99L2, CDC16, CDC20, CDC25B, CDC25C, CDC40, CDC45, CDC6, CDCA3, CDCA8, CDHR2, CDIPT, CDK10, CDK11A, CDK11B,
CDK5, CDK5R1, CDK5RAP1, CDK5RAP3, CDKN2B, CDKN2D, CENATAC, CENPB, CENPE, CENPH, CENPI, CENPL, CENPP, CENPQ, CENPS, CENPS-CORT, CEP104, CEP131, CEP162, CEP164, CEP41, CEP57, CEP78, CEP89, CEP95,
CEP97, CES2, CES3, CETN2, CETN3, CFAP119, CFAP210, CFAP298, CFAP36, CFAP410, CFAP418, CFAP57, CFAP61, CFAP68, CFL1, CGRRF1, CHAF1B, CHCHD1, CHCHD2, CHCHD4, CHFR, CHKB, CHKB-CPT1B, CHLSN, CHML,
CHMP1B, CHMP2A, CHMP4A, CHMP5, CHMP6, CHP1, CHPT1, CHRNA5, CHST14, CHST7, CHTF18, CHTF8, CIAO2B, CIAO3, CIAPIN1, CIB1, CIB2, CIP2A, CISD3, CITED2, CIZ1, CLCN2, CLDN12, CLK2, CLN3,
CLPP, CLSTN3, CLTCL1, CLUHP3, CLYBL, CMC4, CNNM2, CNPPD1, CNPY2, CNTD1, CNTROB, COA3, COA4, COA5, COG1, COG6, COG7, COLGALT1, COMMD1, COMMD10, COMMD2, COMMD4, COMMD8, COPG1, COPG2,
COPRS, COPS4, COPS6, COPS7A, COPS9, COQ10A, COQ3, COQ4, COQ5, COQ6, COQ7, COQ8B, COQ9, COX10, COX11, COX15, COX17, COX5B, COX6B1, COX7A2, COX7C, CPNE3, CPNE7, CPOX, CPPED1,
CPSF2, CPT2, CPVL, CREB3L2, CREBL2, CREG1, CRELD1, CRELD2, CRIPT, CRNDE, CROCC, CROCCP3, CROT, CRTC1, CRYL1, CRYZ, CSAD, CSRNP1, CSRNP2, CSTB, CSTF2, CSTF2T, CSTPP1, CTBS, CTC1,
CTDNEP1, CTDSP1, CTNNBIP1, CTNS, CTPS2, CTR9, CTSA, CTTN, CTTNBP2NL, CTU1, CTU2, CTXN1, CUEDC2, CUL4A, CUL9, CUTC, CWC15, CYB561A3, CYB5A, CYB5D1, CYB5R1, CYBA, CYFIP1, CYLD, CYP2R1,
CYP2U1, CYP4V2, CYREN, CYSTM1, CYTH1, CYTH3, CYTOR, CZIB, D2HGDH, DAGLB, DANCR, DAPK3, DARS2, DBF4, DBF4B, DBI, DBNDD2, DBP, DCAF11, DCAF12, DCAF13, DCAF15, DCAKD, DCDC1, DCTN3,
DCUN1D3, DCXR, DDA1, DDAH2, DDB2, DDHD2, DDI2, DDIT4, DDRGK1, DDX1, DDX11L2, DDX12P, DDX19A, DDX27, DDX28, DDX31, DDX39B, DDX5, DDX51, DDX54, DDX56, DDX60, DDX60L, DEDD2, DELE1,
DENND1A, DENND1C, DET1, DFFB, DGCR6L, DGKE, DGKQ, DHDDS, DHODH, DHPS, DHRS1, DHRS11, DHRS12, DHRS13, DHRS4, DHRS4-AS1, DHRS7, DHRS7B, DHX30, DHX37, DHX38, DHX40, DHX58, DISC1, DKFZP434A062,
DLAT, DLG4, DLX1, DMAC2, DMAP1, DMC1, DMWD, DNAH3, DNAI7, DNAJB9, DNAJC10, DNAJC15, DNAJC16, DNAJC18, DNAJC24, DNAJC27, DNAJC27-AS1, DNAJC30, DNAJC8, DNAJC9, DNAJC9-AS1, DNAL1, DNAL4, DNASE1L1, DNASE2,
DNLZ, DNM1, DNM1P46, DNMBP, DNMT3B, DNPEP, DNPH1, DNTTIP1, DOCK7, DOCK9, DOLK, DOLPP1, DOP1B, DPCD, DPH1, DPH2, DPH6, DPP3, DPP9, DPRXP4, DPY19L2P3, DPY19L3, DRAP1, DRAXIN, DRC10,
DRC3, DRC4, DRC9, DRG2, DSTN, DSTYK, DTD2, DTWD2, DTX3, DTYMK, DUS1L, DUS2, DUS3L, DUSP1, DUSP11, DUSP2, DUSP5, DUSP7, DVL2, DXO, DYNLT3, DYRK1B, DZIP3, E2F4, E2F5,
EAF1, EARS2, EBNA1BP2, ECE2, ECH1, ECHS1, ECI2, ECSIT, EDEM2, EDF1, EDRF1, EEF1A1, EEF1AKMT1, EEFSEC, EEPD1, EFCAB14, EFCAB7, EFHC1, EFNA4, EFNB1, EGR1, EHD1, EID1, EID2, EID2B,
EID3, EIF1, EIF1AD, EIF1B, EIF2AK4, EIF2B1, EIF2B3, EIF2D, EIF3G, EIF3I, EIF3K, EIF4A1, EIF4A3, EIF4E2, EIF6, ELAC1, ELAC2, ELK1, ELL3, ELMOD2, ELMOD3, ELOF1, ELOVL1, ELP1, ELP2,
ELP5, EMBP1, EMC1, EMC10, EMC6, EMD, EME1, EMG1, EMID1, EML3, EML5, ENDOD1, ENDOG, ENDOV, ENO2, ENOX2, ENPP4, ENTPD3-AS1, ENTPD5, ENTREP3, EOLA1, EOLA2, EPB41L4A-AS1, EPHX4, EPOP,
EPSTI1, ERBB2, ERC1, ERCC1, ERCC2, ERCC4, ERCC6, ERCC8, ERG28, ERGIC3, ERI2, ERI3, ERLIN2, ERMAP, ERMARD, ERMP1, ERN1, ERO1B, ERVFRD-1, ERVK13-1, ESCO2, ESR2, ESS2, ESYT1, ETAA1,
ETF1, ETFB, ETFDH, ETFRF1, EVI2B, EVI5L, EXD1, EXO5, EXOC1, EXOC7, EXOG, EXOSC10, EXOSC5, EXOSC8, F8A1, F8A2, FAAP100, FAAP24, FABP5, FAHD1, FAHD2A, FAIM, FAM110A, FAM131A, FAM151B,
FAM156A, FAM156B, FAM161A, FAM161B, FAM171A2, FAM174C, FAM185A, FAM193A, FAM216A, FAM219B, FAM220A, FAM221A, FAM221B, FAM229B, FAM234A, FAM32A, FAM3A, FAM53C, FAM76A, FAM76B, FAM86C2P, FAM86DP, FAM86HP, FAM89B, FANCB,
FANCE, FANCF, FANCM, FAS, FAS-AS1, FASTK, FASTKD2, FAU, FBF1, FBRS, FBXL12, FBXL13, FBXL15, FBXL19, FBXL19-AS1, FBXL20, FBXL6, FBXL8, FBXL9P, FBXO10, FBXO4, FBXO45, FBXW9, FCSK, FDX2,
FDXACB1, FDXR, FECH, FER, FEZ2, FGFBP3, FGFR3, FGGY, FHIP2B, FHIT, FHL3, FHOD1, FIBP, FICD, FIG4, FIS1, FITM2, FIZ1, FKBP11, FKBP8, FKTN, FLII, FLJ30679, FLJ37035, FLOT2,
FLYWCH1, FLYWCH2, FN3KRP, FNTB, FOSL2, FOXB1, FOXD2, FOXM1, FOXO4, FOXRED2, FPGS, FPGT, FPGT-TNNI3K, FRA10AC1, FRAT1, FRG1BP, FRMD8, FRRS1, FSIP1, FTH1, FTL, FTSJ1, FUBP1, FUNDC1, FUZ,
FXN, FXYD5, FZD1, GAA, GAB3, GABPA, GADD45A, GADD45B, GALE, GALK1, GALNS, GALNT10, GALNT6, GALT, GAMT, GAPDH, GARIN5A, GARRE1, GAS1, GAS5, GATAD1, GATB, GBA1LP, GBA2, GBP1,
GCAT, GCC2, GCDH, GCH1, GCSH, GDAP1, GDAP2, GDF11, GDPD1, GDPD5, GDPGP1, GEMIN2, GEMIN5, GEMIN6, GEN1, GET3, GFER, GGA3, GGT7, GHDC, GID4, GIGYF1, GIMAP8, GIN1, GINS3,
GINS4, GIPC1, GLA, GLB1L, GLCE, GLI4, GLIPR1L2, GLMN, GLMP, GLOD4, GLP1R, GLT8D1, GLTP, GLYCTK, GMEB1, GMIP, GMPPA, GNG10, GNGT2, GNL2, GNPDA1, GNRHR2, GOLGA1, GOLGA2, GOLGB1,
GOLPH3L, GOLT1B, GOSR1, GP6, GPAA1, GPAM, GPATCH1, GPATCH11, GPATCH4, GPC2, GPHRA, GPHRB, GPI, GPKOW, GPN1, GPN2, GPN3, GPR108, GPR137, GPR155, GPR157, GPR161, GPR65, GPS1, GPSM1,
GPX4, GPX7, GRHL1, GRK2, GRN, GRWD1, GSK3A, GSPT2, GSS, GSTCD, GSTK1, GSTP1, GSTZ1, GTF2E1, GTF2F1, GTF2H2C, GTF2H2C_2, GTF2H3, GTF3C1, GTF3C4, GTF3C6, GTPBP2, GTPBP3, GTPBP6, GUCY1B1,
GUSBP1, GUSBP4, GVINP1, GYPE, GYS1, H1-10, H1-10-AS1, H1-3, H1-5, H2AC13, H2AC16, H2AC17, H2AC6, H2AC7, H2AC8, H2BC10, H2BC13, H2BC17, H2BC18, H2BC4, H2BC7, H2BC8, H2BC9, H3C10, H3C11,
H3C4, H3C6, H3C7, H3C8, H4C11, H4C13, H4C16, H4C8, H4C9, HACD1, HACL1, HACL2, HAGH, HARS1, HARS2, HAUS4, HAUS5, HCCS, HCFC1R1, HCFC2, HDAC6, HDAC8, HDHD3, HEATR5B, HEATR6,
HECTD3, HELB, HELQ, HELZ2, HEMK2, HENMT1, HERC2, HERC5, HES1, HEXIM1, HEXIM2, HHEX, HIBADH, HIC2, HIGD2A, HIGD2B, HIKESHI, HINT2, HIRIP3, HLA-E, HLA-H, HLCS, HMG20B, HMGB3, HMGCL,
HMGN1, HMGN2, HMMR, HNRNPA2B1, HNRNPH2, HNRNPK, HOMEZ, HOXA6, HOXA7, HOXC4, HOXC5, HOXC6, HOXD13, HPDL, HPS1, HPS4, HPS6, HRAS, HROB, HS1BP3, HSBP1, HSD11B1L, HSD17B10, HSD17B7, HSD17B7P2,
HSF4, HSPA8, HSPBAP1, HSPBP1, HTRA2, HUS1, HVCN1, HYAL3, HYI, HYPK, IARS2, ICAM3, ID2, ID3, IDH3G, IDNK, IDUA, IER2, IFI35, IFI6, IFIH1, IFIT2, IFIT3, IFITM1, IFITM2,
IFRD1, IFRD2, IFT122, IFT20, IFT22, IFT25, IFT27, IFT38, IFT43, IFT46, IFT52, IFT81, IFT88, IFTAP, IGFBP2, IGFLR1, IGHMBP2, IGLL1, IGSF6, IGSF8, IKBKE, IKBKG, IKZF4, IL27RA, IL32,
IL6ST, IMMP2L, IMP3, IMP4, IMPA1, INAFM1, INCA1, ING2, ING3, ING4, ING5, INO80B, INO80B-WBP1, INO80C, INO80E, INPP5K, INPPL1, INSR, INTS1, INTS12, INTS15, INTS2, INTS3, INTS4, IPO13,
IQCC, IQCE, IQGAP3, IRAG1-AS1, IRAK1BP1, IRAK4, IRF2BP1, IRF2BPL, IRF3, IRF7, IRF9, IRGQ, IRX5, ISCA2, ISG15, ISG20, ISOC2, ITGA2, ITGAL, ITGAV, ITGB3BP, ITPA, ITPKC, ITPR1, IVD,
JAGN1, JAZF1, JAZF1-AS1, JMJD7, JMJD7-PLA2G4B, JMJD8, JOSD1, JOSD2, JPH1, JRKL, JUN, JUNB, JUND, KAT14, KAT2A, KAT8, KATNB1, KATNIP, KAZN, KBTBD6, KBTBD8, KCNA3, KCNIP3, KCNJ14, KCTD1,
KCTD17, KCTD18, KCTD2, KCTD7, KDELR1, KDM1B, KDM2B, KDM4D, KDM8, KHK, KHNYN, KIAA0930, KIAA1549, KIAA1586, KICS2, KIF11, KIF18A, KIF1B, KIF1C, KIF27, KIF3B, KIF3C, KIF7, KIFC2, KIN,
KIZ, KLC2, KLF7, KLHDC1, KLHDC2, KLHL27, KMT2D, KPTN, KRABD4, KRCC1, KRI1, KRTCAP2, KXD1, LAGE3, LAMTOR2, LAMTOR4, LAMTOR5, LANCL1, LAP3, LARS2, LAS1L, LAT, LAX1, LCMT2, LDAH,
LENG1, LETMD1, LGALS3BP, LGALS8-AS1, LGALS9, LGMN, LHFPL1, LHPP, LIAS, LIMA1, LIMD2, LIMK1, LIN37, LINC00051, LINC00265, LINC00273, LINC00324, LINC00339, LINC00426, LINC00471, LINC00526, LINC00685, LINC01011, LINC01465, LINC01816,
LINC02693, LINC03040, LIPA, LIPT1, LLPH, LMAN2L, LMLN, LMNTD2, LOC100128398, LOC100130451, LOC100130872, LOC100130950, LOC100130987, LOC100131347, LOC100133091, LOC100134368, LOC100240735, LOC100268168, LOC100287042, LOC100288069, LOC100288637, LOC100289511, LOC100289561, LOC100294362, LOC100379224,
LOC100499484, LOC100505549, LOC100505666, LOC100506023, LOC100506083, LOC100506207, LOC100506469, LOC100506548, LOC100506688, LOC100506713, LOC100506844, LOC100507250, LOC100507462, LOC100507501, LOC100630918, LOC100630923, LOC113230, LOC148413, LOC150776, LOC202181, LOC220729, LOC284023, LOC285074, LOC389247, LOC389705,
LOC391322, LOC400927, LOC439994, LOC440434, LOC441242, LOC554206, LOC642236, LOC642361, LOC642846, LOC642852, LOC645513, LOC646471, LOC646762, LOC652276, LOC654342, LOC728084, LOC728323, LOC728554, LOC728613, LOC729506, LOC730101, LOC81691, LOC93622, LOXL3, LPCAT4,
LRBA, LRFN3, LRFN4, LRP5L, LRP6, LRRC14, LRRC23, LRRC28, LRRC34, LRRC37A3, LRRC41, LRRC42, LRRC45, LRRC46, LRRCC1, LRRIQ3, LRSAM1, LRWD1, LSM10, LSP1, LTA4H, LTO1, LY96, LYPLA2, LYPLAL1,
LYRM1, LYRM2, LYSMD3, LYSMD4, LZIC, LZTR1, LZTS2, M6PR, MACROD1, MAD1L1, MAD2L1BP, MAD2L2, MAFF, MAGEE1, MAGEF1, MAGEH1, MAGI3, MAIP1, MAML3, MAN1B1, MAN2A2, MAN2B1, MAN2B2, MANEAL, MAP1LC3B2,
MAP2K6, MAP3K10, MAP3K9, MAP4K1, MAP4K2, MAP7D1, MAPDA, MAPK3, MAPK7, MARCHF8, MARVELD1, MAST1, MAT2A, MATCAP1, MAZ, MBD1, MBD4, MBLAC2, MBOAT7, MBTPS2, MC5R, MCAT, MCCC1, MCEE, MCM2,
MCM9, MCOLN1, MCRS1, MCTP2, MCU, MDFI, MDGA1, MDH1B, MDP1, MECR, MED11, MED16, MED18, MED23, MED24, MED25, MED29, MEGF8, MEIG1, MELTF, METAP1D, METRN, METTL14, METTL15, METTL17,
METTL25, METTL26, METTL2A, METTL2B, METTL6, MEX3A, MEX3B, MFN1, MFSD1, MFSD12, MFSD2A, MFSD8, MGAT2, MGAT4B, MGC72080, MGME1, MIB2, MICAL1, MICALL1, MICOS13, MIEF2, MIEN1, MIER3, MIF, MIF4GD,
MIGA2, MIIP, MINDY4, MINPP1, MIPEP, MIR106A, MIR1184-1, MIR1184-2, MIR1184-3, MIR1238, MIR1282, MIR1307, MIR146B, MIR1539, MIR15B, MIR16-2, MIR17, MIR18A, MIR18B, MIR19A, MIR19B1, MIR20A, MIR21, MIR210, MIR210HG,
MIR22HG, MIR3146, MIR3173, MIR3177, MIR3180-3, MIR3180-4, MIR3180-5, MIR3188, MIR3192, MIR32, MIR320A, MIR330, MIR3610, MIR3648-1, MIR3656, MIR365A, MIR3687-1, MIR3691, MIR3944, MIR3960, MIR424, MIR4254, MIR4263, MIR4308, MIR4312,
MIR4326, MIR4449, MIR4461, MIR4513, MIR4516, MIR4517, MIR4519, MIR4530, MIR4536-1, MIR4644, MIR4646, MIR4651, MIR4655, MIR4657, MIR4658, MIR4667, MIR4690, MIR4707, MIR4721, MIR4745, MIR4749, MIR4754, MIR4757, MIR548J, MIR550A3,
MIR553, MIR575, MIR589, MIR604, MIR627, MIR644A, MIR647, MIR663A, MIR663B, MIR760, MIR761, MIR762, MIR877, MIR92A1, MIR92B, MIR937, MIRLET7G, MIRLET7I, MITD1, MKNK1, MKNK2, MKS1, MLF2, MLKL, MLLT10P1,
MLLT6, MLST8, MLYCD, MMAB, MMACHC, MMRN1, MMUT, MNS1, MOAP1, MOGS, MON1B, MORC2, MORF4L2, MOSPD1, MOSPD2, MOSPD3, MPG, MPHOSPH10, MPI, MPND, MPPE1, MPV17, MPV17L2, MPZL3, MRC2,
MRFAP1, MRGBP, MRI1, MRNIP, MRPL10, MRPL11, MRPL16, MRPL17, MRPL21, MRPL27, MRPL28, MRPL30, MRPL38, MRPL4, MRPL43, MRPL45, MRPL45P2, MRPL46, MRPL47, MRPL49, MRPL50, MRPL52, MRPL53, MRPL54, MRPL9,
MRPS11, MRPS12, MRPS15, MRPS17, MRPS18C, MRPS2, MRPS21, MRPS22, MRPS23, MRPS24, MRPS25, MRPS26, MRPS30, MRPS33, MRPS7, MRS2, MRTO4, MSL3, MSRB1, MSRB2, MST1, MSTO1, MSTO2P, MT1X, MT2A,
MTCH2, MTCP1, MTERF2, MTFMT, MTFP1, MTFR1L, MTHFS, MTHFSD, MTIF2, MTNAP1, MTOR, MTRF1, MTRFR, MTRNR2L2, MTRNR2L3, MTTP, MTX1, MUM1, MUS81, MUTYH, MVB12A, MVB12B, MVK, MX2, MXD1,
MYBBP1A, MYD88, MYDGF, MYG1, MYH7B, MYL11, MYL12B, MYL6, MYO19, MYPOP, MZF1, MZT1, NAA38, NAA80, NAAA, NAB2, NABP1, NABP2, NADSYN1, NAGA, NAGLU, NAGPA, NAPRT, NARF, NAT14,
NAT9, NAXE, NBAS, NBEAL1, NBPF10, NBR1, NBR2, NCKAP1L, NCR3LG1, NDUFA1, NDUFA11, NDUFA3, NDUFA7, NDUFAF1, NDUFAF2, NDUFAF8, NDUFB1, NDUFB5, NDUFS7, NDUFS8, NDUFV1, NECAB3, NEGR1, NEIL2, NEK2,
NEK4, NELFB, NENF, NEU1, NEURL2, NEURL4, NFIL3, NFIX, NFKB2, NFKBIB, NFKBID, NFU1, NGDN, NHEJ1, NHLRC3, NHP2, NICOL1, NIF3L1, NIPAL3, NIPSNAP1, NIPSNAP3A, NIT1, NIT2, NKAP, NKAPP1,
NKG7, NKIRAS1, NLE1, NLRC3, NLRP1, NLRX1, NME6, NMNAT1, NMT1, NNAT, NOC2L, NOC3L, NOC4L, NOL11, NOL12, NOL6, NOL8, NOMO1, NOMO2, NOP10, NOP16, NOP53, NOP9, NOSIP, NOTCH2,
NPC2, NPHP3, NPHP3-ACAD11, NPHP3-AS1, NPL, NQO1, NQO2, NR1D1, NR1D2, NR1H2, NR1H3, NR2C2AP, NR2F6, NR4A1, NSDHL, NSMCE2, NSMCE3, NSMCE4A, NSUN5, NSUN5P1, NSUN5P2, NT5C, NT5C3B, NT5M, NTHL1,
NUBP1, NUBPL, NUCB1, NUDCD2, NUDT13, NUDT16L1, NUDT18, NUDT22, NUDT8, NUMBL, NUP107, NUP188, NUP214, NUP58, NUP88, NXT2, OAS1, OAS2, OAS3, OAZ3, OCIAD2, OCRL, ODAD3, ODC1, OGFOD2,
OGG1, OLMALINC, OMA1, OPA3, OPRL1, OR10T2, ORAI2, ORC1, ORMDL1, ORMDL3, OS9, OSBPL7, OSCP1, OSTM1, OTUB1, OTUD5, OTUD6B, OVCA2, OXA1L, P2RX4, P3H1, PA2G4, PAAF1, PABIR3, PACS1,
PAF1, PAFAH1B3, PAICS, PAK6, PAN2, PARD6B, PARP10, PARP14, PARP2, PARP3, PARP6, PARS2, PAXX, PBX4, PC, PCBD2, PCDH9, PCED1A, PCGF1, PCGF6, PCID2, PCIF1, PCK2, PCNP, PCOTH,
PCSK7, PCTP, PCYOX1L, PDCD11, PDCD2, PDCD2L, PDCD4, PDCD5, PDCL3, PDE6D, PDHB, PDLIM2, PDPR, PDXDC1, PDXDC2P, PDXK, PEA15, PEBP1, PELI3, PEMT, PEPD, PER1, PET100, PET117, PEX1,
PEX10, PEX11B, PEX12, PEX16, PEX19, PEX3, PEX39, PEX5, PEX7, PFAS, PFDN2, PFKFB4, PFN4, PGAP3, PGBD1, PGGHG, PGLS, PGM2, PGP, PGPEP1L, PHB1, PHB2, PHC1, PHF1, PHF19,
PHF7, PHKA2, PHKG2, PHLDA1, PHLDA3, PHOSPHO2, PHOSPHO2-KLHL23, PHPT1, PHYH, PIAS3, PIDD1, PIF1, PIGA, PIMREG, POLR1G, PRXL2A, PRXL2B, RAB5IF, RAMAC, RBIS, RETREG2, REX1BD, RIDA, RUSF1, SANBR,
SAXO6, SHLD1, SLC49A4, SLC61A1, SLC67A2, SMIM26, SMIM29, SNHG32, SNORD138, SPACA9, SPMIP4, SPOUT1, SPRING1, SVBP, TEDC2, TEPSIN, TIMM29, TLCD3A, TMEM250, TOP6BL, TRIR, TSLIG3A, TSLIG3C, TWNK, UTP25,
UTP4, VCF1, VCF2, VMA22, VPS35L, VSIR, WASHC2A, WASHC2C, WASHC3, WASHC5, YJU2, YJU2B, ZNF22-AS1, ZNG1B
